biliary tract disease
Homo sapiens, DISEASES (Jensen lab), knowledge channel; confidence from 1 to 5

A hepatobiliary disease that is located in the biliary tract.

Identifier: DOID:9741
Synonyms: BILIARY TRACT ABNORMALITY; biliary tract diseases
Parent terms: is a hepatobiliary disease
Child terms with annotated genes: biliary tract benign neoplasm (34); bile duct disease (63)

Genes annotated directly: confidence 4, UniProtKB-KW (15):
- USP53 (ubiquitin specific peptidase 53)
- SEMA7A (semaphorin 7A (JohnMiltonHagen blood group))
- ZFYVE19 (zinc finger FYVE-type containing 19)
- SLC25A13 (solute carrier family 25 member 13)
- MYO5B (myosin VB)
- SLC51A (solute carrier family 51 member A)
- KIF12 (kinesin family member 12)
- PSKH1 (protein serine kinase H1)
- VPS33B (VPS33B late endosome and lysosome associated)
- AMACR (alpha-methylacyl-CoA racemase)
- CYP7B1 (cytochrome P450 family 7 subfamily B member 1)
- HSD3B7 (hydroxy-delta-5-steroid dehydrogenase, 3 beta- and steroid delta-isomerase 7)
- AKR1D1 (aldo-keto reductase family 1 member D1)
- TJP2 (tight junction protein 2)
- VPS50 (VPS50 subunit of EARP/GARPII complex)

Genes annotated directly: confidence 5, MedlinePlus (35):
TP53, TERT, PCDHA13, PBRM1, PIK3CA, RNF43, BAP1, RADIL, KRAS, RB1, PEG3, SMAD4, ERBB3, ABCC2, EGFR, ARAF, IDH2, BRCA1, FGFR2, MET, NDC80, ROBO2, BRCA2, IDH1, LAMA2,
CDK6, NRAS, PTPN3, GNAS, ARID1A, PTEN, TSC1, NF1, KMT2C, BRAF

Genes annotated directly: confidence 5, MedlinePlus | confidence 4, UniProtKB-KW (4):
ABCB4, ABCB11, NR1H4, ATP8B1

Further genes annotated to more specific terms (9):
- NOTCH2 (notch receptor 2)
- JAG1 (jagged canonical Notch ligand 1)
- SPTB (spectrin beta, erythrocytic)
- SPTA1 (spectrin alpha, erythrocytic 1)
- BCS1L (BCS1 ubiquinol-cytochrome c reductase complex chaperone)
- ABCA2 (ATP binding cassette subfamily A member 2)
- SLC4A1 (solute carrier family 4 member 1 (Diego blood group))
- EPB42 (erythrocyte membrane protein band 4.2)
- ANK1 (ankyrin 1)
